Gene list: Perinatal Hiv Infection
Species: Homo sapiens
Database: Harmonizome dataset DisGeNET Gene-Disease Associations
Link: https://www.disgenet.org/browser/0/1/0/C3160847
Set type: disease
Association: gene-disease associations curated from genetic association studies
Measurement: genetic association by data aggregation from genome-wide association and other genetic association studies

Genes (8):
KIR3DL1, IFNG, ARTN, CD163, AGRP, GEM, APOL1, IL10
